microRNA set: activating transcription factor binding
Species: Mus musculus
Database: miEAA, miRPathDB GO Molecular function mature

microRNAs (4):
mmu-miR-206-3p mmu-miR-1a-3p mmu-miR-2861 mmu-miR-222-3p
